Organism: Homo sapiens
Source: DISEASES (Jensen lab), knowledge channel; confidence from 1 to 5

Genes annotated directly (3):
- SAA1 (serum amyloid A1): confidence 3, AmyCo
- SAA2 (serum amyloid A2): confidence 3, AmyCo
- ADA2 (adenosine deaminase 2): confidence 5, MedlinePlus

Term: ICD10:M30
